Motor Cortex-subclass-Vip+ GABAergic Neuron
Homo sapiens, Enrichr library Azimuth 2023

Set type: marker genes of a cell type
Resource: https://azimuth.hubmapconsortium.org/

Genes (9):
- ERBB4 (erb-b2 receptor tyrosine kinase 4)
- KCNT2 (potassium sodium-activated channel subfamily T member 2)
- ADARB2 (adenosine deaminase RNA specific B2 (inactive))
- SYNPR (synaptoporin)
- LRP1B (LDL receptor related protein 1B)
- GRM7 (glutamate metabotropic receptor 7)
- SLC24A3 (solute carrier family 24 member 3)
- THSD7A (thrombospondin type 1 domain containing 7A)
- VIP (vasoactive intestinal peptide)
